Organism: Homo sapiens
Source: Gene Ontology annotations
Aspect: biological process
Evidence codes: IEA electronic annotation

Genes annotated directly: involved in, IEA (4):
OXT, SLC6A4, NCOA1, PPP1R9B

GO term: male mating behavior
The specific behavior of a male organism that is associated with reproduction.
Identifier: GO:0060179
Parent terms: is a mating behavior
